Organism: Sus scrofa
Source: miEAA, MNDR mature

microRNAs (33):
- ssc-miR-125b
- ssc-miR-155-3p
- ssc-miR-30c-3p
- ssc-miR-182
- ssc-miR-221-3p
- ssc-let-7d-5p
- ssc-miR-10a-5p
- ssc-miR-19b
- ssc-miR-185
- ssc-miR-20a-5p
- ssc-miR-29a-3p
- ssc-miR-19a
- ssc-miR-103
- ssc-miR-98
- ssc-miR-101
- ssc-miR-30a-5p
- ssc-miR-152
- ssc-miR-142-5p
- ssc-miR-378
- ssc-miR-10b
- ssc-miR-126-5p
- ssc-miR-10a-3p
- ssc-miR-17-3p
- ssc-miR-155-5p
- ssc-miR-30a-3p
- ssc-let-7f-5p
- ssc-let-7d-3p
- ssc-miR-21-5p
- ssc-miR-26a
- ssc-miR-100
- ssc-miR-18a
- ssc-miR-181a
- ssc-miR-146a-3p

microRNA set: Japanese encephalitis
